microRNA set: GO0043197 dendritic spine
Species: Mus musculus
Database: miEAA, miRWalk GO mature

microRNAs (39):
- mmu-miR-503-5p
- mmu-miR-136-5p
- mmu-miR-24-3p
- mmu-miR-451a
- mmu-miR-181a-5p
- mmu-miR-433-3p
- mmu-miR-216a-5p
- mmu-miR-21a-5p
- mmu-miR-486a-5p
- mmu-miR-324-3p
- mmu-miR-26a-5p
- mmu-miR-17-5p
- mmu-miR-20a-5p
- mmu-miR-297a-5p
- mmu-miR-301b-3p
- mmu-miR-142a-3p
- mmu-miR-223-3p
- mmu-miR-30e-5p
- mmu-miR-190a-5p
- mmu-miR-30a-3p
- mmu-miR-214-3p
- mmu-miR-149-5p
- mmu-miR-7b-5p
- mmu-miR-217-5p
- mmu-miR-15a-5p
- mmu-miR-362-5p
- mmu-let-7b-5p
- mmu-miR-205-5p
- mmu-miR-96-5p
- mmu-miR-340-5p
- mmu-miR-124-3p
- mmu-miR-101a-3p
- mmu-miR-758-3p
- mmu-miR-541-5p
- mmu-miR-9-5p
- mmu-miR-19b-3p
- mmu-miR-425-5p
- mmu-miR-34b-5p
- mmu-miR-18a-5p
